Organism: Caenorhabditis elegans
Source: Alliance of Genome Resources disease annotations
Evidence codes: IEA electronic annotation

Associated genes (1):
- sptl-1 (Serine palmitoyltransferase 1): implicated via orthology, IEA based on SPTLC1 (Hsa)

Disease: juvenile amyotrophic lateral sclerosis type 27
An amyotrophic lateral sclerosis that is characterized by early childhood-onset lower extremity spasticity manifesting as toe walking and gait abnormalities, followed by progressive lower motor neuron-mediated weakness without sensory signs or symptoms and that has material basis in heterozygous mutation in the SPTLC1 gene on chromosome 9q22.
Identifier: DOID:0081381
Synonyms: ALS27; AMYOTROPHIC LATERAL SCLEROSIS 27, JUVENILE; amyotrophic lateral sclerosis type 27
Parent terms: is a autosomal dominant disease; is a Juvenile Amyotrophic Lateral Sclerosis
